# Foxp1 (forkhead box P1)

Organism: Mus musculus
Source: ChIP-Atlas target genes
Method: ChIP-seq peaks within 1 kb of the transcription start site, averaged over public experiments; at most 1,000 genes are listed

Genes ranked by mean peak score (1000):
Pgk1, Rrp15, Lamp1, Amdhd2, Ect2, Mfsd1, Arhgap11a, Prcc, Cic, Dnajc12, Ccni, 2010109A12Rik, Knl1, Fyco1, Rmnd5a, Asmt, Sugct, Mplkip, Txnl4b, Dhx38, Cstf2t, Psmf1, Cnot10, Cstpp1, Ilf3,
Chordc1, Utp3, Frg1, Tomt, Lamtor1, Hbp1, Nme1, Mtmr14, Zer1, Slc39a13, Tpp2, Hexim2, Otud1, Uspl1, Nuf2, Kmt2a, Pramel12, Yipf2, Timm29, Abhd4, Cdc5l, Ccz1, Ing3, Pierce2, Ccpg1,
Mrpl44, Sspn, Mpp7, Zfp408, Opa1, Krr1, Tmem101, Clcn4, Ddost, Med23, Rab5b, Setx, Fam8a1, Tbc1d17, Akt1s1, Pih1d2, Nkapd1, Panx1, Dad1, Kctd20, Ndufs7, Eif3f, Irf8, Crebl2, Xpa,
Srp19, Rsrp1, Sun3, Gm11992, Ppip5k2, Gin1, Hspbp1, Tatdn3, Nsl1, Kctd5, Cltc, Atf7ip, Ssbp1, Tprg1l, Btbd8, Bag6, Ift56, Dnajc24, Polr3b, Psmg1, Rpgrip1l, Fto, Trp53rka, Dusp1, Rfx1,
Drd1, Ap3s2, Dhx8, Kiz, Ap1g1, Rexo4, Ppp1cb, Hexim1, Eola1, Rmnd1, Dcph1, Snrpd3, Gucd1, Trp53rkb, Pik3ca, Phlpp1, Wbp2, Sf3a3, Dcaf11, Ndufb3, Hycc2, Galk2, Cops2, Dmap1, Btg1,
Timm9, 2700049A03Rik, Usp30, Lrrc61, Washc2, Dus1l, Fam149b, Ecd, Ints12, Gstcd, Zdhhc6, Vti1a, Trmo, Dcp1a, Nsfl1c, Drg2, Oga, Bms1, Mrpl20, Slc33a1, Ccar2, Zfp13, Mrpl30, Mitd1, Pip4p1,
Tmem203, Ndor1, Top3b, Polr2a, Cwc22, Dpp9, Ccdc57, Cfap20, Snrpb, Nadk2, Supt7l, Slc4a1ap, H4f16, Tnks2, Mrps31, Isy1, Tbc1d7, Cnnm3, Ube2j2, Klhdc4, Smim48, Vps36, Ldlrad4, Smg7, Rps7,
Rpf1, Eif1ad, Banf1, Dhodh, Rad54l2, Pex3, Adat2, Dop1b, Sdhaf3, Rps29, Snrnp27, Nudcd3, Slc39a3, Ndufa12, Iscu, Cacybp, Supt4a, Mrpl39, Rbm34, Fra10ac1, Zfp874b, Taco1, Tsnax, Tmem222, Polg2,
Nol8, Cenpp, Ctdp1, Ndufaf1, Wdr18, Prrg2, Nosip, Tmem242, Mbtps1, Kifc5b, Lsg1, Gpn3, Fam216a, Srfbp1, Tbc1d15, Max, Stx16, Spty2d1, Ptcd2, Mrps27, Brd3, Tnpo3, Srd5a1, Nsun2, Mrpl1,
Itgb3bp, Efcab7, Dcaf10, Commd4, Tsc1, Golga3, Amz2, Stk11, Neurl2, Ctsa, Pnpla7, Mrpl41, Setd3, Ccnk, Nop14, Grk4, Hdac5, Mphosph10, Mcee, Rab33b, Eif4e2, Pot1a, Acp2, Rgl2, Tma16,
Trub2, Psph, Cct6a, Alkbh3, Ptpa, Crat, Ezh1, Dffb, Cep104, Cog6, Dohh, Wdr36, Tcf3, Etnk1, Pgap3, Chchd5, Gpr19, Cdc16, Rps6ka5, Rbbp5, Yif1a, Chic2, Vps51, Cnpy3, Trmu,
Cpsf1, Tor1aip2, Tor1aip1, Tmem68, Tgs1, Pemt, Naa35, Mettl9, Vps33a, Gpatch8, Ccdc28a, Mtbp, Mrpl13, Vkorc1, Mkrn2, Spns1, Anapc5, Yju2, Rpl3, Wdfy1, Bcas3, Zfp433, Gm32687, Zfp113, Rpl37,
Leng8, Cactin, Nmnat1, Lzic, Bnip3l, Hjurp, Dhx33, A730008H23Rik, Calm3, Man2c1, Zbtb45, Med17, Dynlt2a2, Dynlt2a3, Klhl20, Rtel1, Zfp560, Hibadh, Stk11ip, Tut4, Slc12a6, Mtmr9, Acsf3, Mcm7, Chchd2,
Ap4m1, Lin52, Aldh6a1, Klhl24, Aurkaip1, Wdr25, Wars1, Wdtc1, Rnf185, Trim41, Kifc1, Kat6b, Mbd1, Ubald1, Zbtb5, Xpo7, Fam133b, Snrnp200, Cfap298, 1810024B03Rik, Mphosph9, Mtrfr, Rpl29, Pnrc1, Zfp119a,
Nudt5, Cdc123, Crbn, Mdm2, Aggf1, Rab40c, Banp, Nkap, Sh3gl1, Tmem106b, Tcte3, Ube2b, Slc39a7, Rxrb, Rttn, Ap1m1, Clcn3, Gskip, Atg2b, Ublcp1, Ilf2, Uba5, Acad11, Marchf2, Tyw5,
Maip1, Zkscan5, Pigc, 4930558K02Rik, Tssc4, Ercc3, Zfp668, Kdm3a, Cyth2, Tmco6, Osbpl8, Iba57, Rnf220, Mcoln1, Tut7, Nudt9, Cdkn2aip, Mettl17, Nvl, Zfp276, Vps9d1, Fzr1, Polr2d, Sec13, Cdk5rap1,
Tsc22d4, Fam204a, Sgf29, Dnttip2, Bloc1s6, Ddx5, Cep95, Mrpl3, Rpl27, Rer1, Morn1, Slx4ip, Mkks, Bbs2, Rnf145, Clasp2, Etaa1, Maz, Ints14, Ctdsp2, Dpy19l4, Tut1, Rbm39, 5730455P16Rik, Fem1b,
Mrpl21, Ighmbp2, Mlec, Ttc4, Gtf2h4, Ddx56, Clk1, Ermardl2, Opa3, Zmpste24, Rps19bp1, Nup54, Frat1, Cops4, Txnip, Mtg1, Vps52, Rps18, Neil1, Ndufs3, Kbtbd4, Pim1, Psmg3, Zfp959, Frat2,
Usp49, Haus6, Ermard, Tcp11l2, Zfat, Srek1ip1, Nudt15, Cwc27, Aaas, Ndufs1, Eef1b2, Vps25, Tbp, Ski, Timm13, Zfp646, Rab11fip2, Dguok, Lztfl1, Anapc11, Alyref, Nfat5, Abhd10, Mettl25, Ccdc59,
Rapgef6, Snx12, Hspa4, Rab18, Pi4k2a, H3c6, Ube2n, Hexa, Bax, Fibp, Wdr31, Prpf6, Grk6, Lrriq3, H3f3a, Fpgt, Eif1, Ermardl1, Rps19, Sec62, Sfxn2, Arl3, Pcid2, Cul4a, Oaz1,
Sec22b, Ift38, 1700037C18Rik, Atosa, Ube3b, Kctd10, Rnpc3, Fbxw8, Fdxacb1, Cfap68, Ubald2, Srsf7, Ythdc1, Prpf18, Atp6v0d1, Ppp1r11, Dnpep, Fam53c, Kdm5a, Kmt5b, Phf20, Cenpu, Rae1, Champ1, Denr,
Irs2, Spag9, Ap5z1, Nmi, Brpf1, Zfp607b, Ypel3, Cbx8, Ruvbl1, Rgl1, Ttc32, Hemk1, Nsa2, Gfm2, Zfp41, Smg8, Zfp11, Tbc1d23, Pip5k1c, 2310057M21Rik, Rita1, Ddx54, Usp36, Trps1, Virma,
Srrt, Xpnpep3, St13, Agk, Commd2, Calm2, Rasa1, Ddx18, Cdk19, Nub1, Rps26, 4930453N24Rik, Ccng2, Ankrd13c, Flad1, Fam227b, Dtwd1, Epc2, Zswim7, Ttc19, Sesn1, Auh, Mrpl53, Atxn7l2, Zswim4,
Tmod2, Uhrf2, Usp8, Dusp10, 1700056E22Rik, Mageb3, Ctdspl2, Seh1l, G3bp2, Dnajb12, Tbc1d10b, Mylpf, Mrps18c, Helq, Atxn7l1, Zfp579, Bsdc1, Ppil3, Phf5a, Nif3l1, Aco2, Tia1, Ybey, Raly, Mcm3ap,
Adipor2, Psmd9, Rnf20, Pih1d1, Fam98b, Aldh16a1, Tmem129, Tacc3, Polg, Pabpn1, Mxi1, Rpl31, Gtse1, Nacc2, Rfx3, Srrm1, Kmt5c, Zfp119b, Atf2, Bmal1, Cep57l1, Foxo3, Fbxo33, Chrac1, Htra2,
Slc39a10, Rab1b, Ubb, Odc1, Exosc4, Ift140, Cramp1, Cd2bp2, Jmy, Stard3, Jrk, Smarcc1, Pop7, Mmaa, 9430015G10Rik, Nbn, Eapp, Eif2ak3, Uvssa, Tbc1d14, Usp48, Abhd17a, Mrpl40, Hira, Capn10,
Slc25a28, Zfp280d, Vps26c, Rpl34-ps1, Rpl34, Ndufv1, Ddx20, Arih2, Ppp2r1a, Dnajc11, Adnp, Zfp143, Tfdp2, Ep400, Zfpl1, Cdca5, Birc6, Dph6, Psip1, AW549877, Zfp866, Ube2q1, Otud7b, Tom1l2, Drc3,
Ube2g2, Mob4, Wdr24, Smim14, Ap2m1, Abtb1, Unk, Mtf2, Ccdc9, Ypel2, Morc3, Oxa1l, Tmem59, Tceanc2, Ddx55, Bclaf1, Xpo1, Nolc1, Ccdc107, Hspe1, Hspd1, Tspyl1, Ist1, Sdf4, B3galt6,
Pou2f1, Hinfp, Get4, Ep300, Haus4, Eif3j2, Eif3j1, Zfp963, Tcf4, Aspscr1, Kdm4b, Dpysl2, Lmbr1l, Fbxw7, Mrps2, Ppp1r8, Wdr83os, Wdr83, Ankrd40, Rnf34, Zfp341, Vmp1, Ptrh2, Lonp2, Scaf1,
Tada3, Arpc4, Pcmtd2, Fbxl3, Srrm2, Dvl2, Zfp384, Zzz3, B4galt7, Yme1l1, Pabpc1, Mastl, Csnk1g2, Pygo2, Fam193a, Sidt2, Ramac, Zc3h13, Mgat1, Zfp398, Grpel2, A130010J15Rik, Sqstm1, Trmt112, Prdx5,
Adrm1, Srsf1, Nucleolin, Tnrc6b, Harbi1, Atg13, Agbl5, Timm21, H2az2, Fbxo15, Slc35h1, Thumpd3, Bcl7b, Arrdc2, Dpp7, Arih1, Klhl18, Kif9, Prdm4, Map2k7, Gmfg, Lyrm4, Fars2, Gtf3c3, Yeats4,
Arid4a, Tefm, Slc35a1, Eif4b, Serinc3, H2ax, Slc15a4, Map2k2, Gm527, Brf2, Tgoln2, Tgoln1, Lta4h, Eloa, Coq9, Ciapin1, Ndufa6, Pafah2, Tubg1, Retreg3, Fmr1, Siral2, Atg7, Mterf4, Sde2,
Ankzf1, Las1l, Ssbp2, Smg9, Vta1, Tbck, Ddx41, Aimp1, Wdr77, Clcn7, Atp5pb, Mtmr6, Sp2, Rps23, Fam219a, Dnai1, Trmt2a, Sfr1, Ranbp1, Ube3c, Trmt10a, Tmem167b, Mttp, Ubap2l, Edc4,
Ltap1, Eif2s3x, Slc25a11, Rnf167, Pole4, Ptpn2, Zfp868, Ifnar1, G3bp1, Scrn3, Cirsr, Fmc1, Zfp146, Ccnt2, Sumo3, Coq8a, Invs, Erp44, Peli1, Klhl15, Nol7, Ints9, Hmbox1, Timmdc1, Tbpl1,
Rsbn1, Ahcyl1, Ubl7, Wasf2, Cep120, Bbs1, Slc25a32, Exosc5, Dcaf13, Bckdha, Urgcp, Abhd2, Grb2, Med16, Sec11a, Katnal1, Atxn2l, Iqch, Cisd2, Aagab, Etfrf1, Dnai7, Nsun6, Med28, Arl5b,
Actl6a, Gm33989, Hapstr1, Eif4a3, Snx15, Gtf2h2, Hemk2, Uba6, Pcnt, Mthfr, Clcn6, Utp18, Sec61b, Mbtd1, Ifrd2, Alg2, P4hb, Cdc34, Nol12, Cul3, Cntrl, Tsga10, Tagap1, Spink10, Scaf11,
Fbxo38, Appl2, Akap13, Etv5, Retreg2, Pole3, Hps5, Gtf2h1, Cnppd1, 4933430I17Rik, Zfp770, Wdr48, Birc2, Stxbp4, Cox11, Polr3g, Mblac2, Spg11, Zbtb8os, Rp9, Rnh1, Rbbp4, Pcif1, BC004004, Timcc,
Prmt5, Spop, Pdap1, Bud31, Pnpla8, Aip, Ttc14, Lrrc51, Gtf3c5, Cry1, Utp25, Ndufc2, Scaf8, Pfkm, Zranb2, Ubxn7, Nup85, Rbm28, Tmem41b, Vps29, Rad9b, Mkrn3, 1110038F14Rik, Xndc1, Tmem87b,
Rnf121, 6430548M08Rik, Nelfb, Kat6a, Pink1, Usp20, BC005624, Elf2, Senp3, Cc2d1b, Acbd6, Vps26b, Tpcn1, Ncapd3, Drc10, Vkorc1l1, Calcoco1, Atp6v0e, Homer1, Antkmt, Tmco1, Grn, Foxo4, Zcwpw2, Pnkd,
Azi2, Aamp, Tob1, Ppp6r3, Eif5a, Cd276, Mrpl45, Cdv3, Polr2e, Rragc, Gtf2f1, Mpdu1, Limk1, Pts, Phf13, Nabp1, Dnajb9, Chmp5, Bag1, Sharpin, Maf1, Nr1h2, Cdk5, Aar2, Mpzl3
